Gene set: hsa-miR-586
Species: Homo sapiens
Database: Harmonizome dataset TargetScan Predicted Conserved microRNA Targets
Description: microRNA 586. microRNAs (miRNAs) are short (20-24 nt) non-coding RNAs that are involved in post-transcriptional regulation of gene expression in multicellular organisms by affecting both the stability and translation of mRNAs. miRNAs are transcribed by RNA polymerase II as part of capped and polyadenylated primary transcripts (pri-miRNAs) that can be either protein-coding or non-coding. The primary transcript is cleaved by the Drosha ribonuclease III enzyme to produce an approximately 70-nt stem-loop precursor miRNA (pre-miRNA), which is further cleaved by the cytoplasmic Dicer ribonuclease to generate the mature miRNA and antisense miRNA star (miRNA*) products. The mature miRNA is incorporated into a RNA-induced silencing complex (RISC), which recognizes target mRNAs through imperfect base pairing with the miRNA and most commonly results in translational inhibition or destabilization of the target mRNA. The RefSeq represents the predicted microRNA stem-loop. [provided by RefSeq, Sep 2009] (NCBI Entrez Gene Database, 693171)
Link: http://www.targetscan.org/cgi-bin/targetscan/vert_70/targetscan.cgi?mirg=hsa-miR-586
Set type: microRNA
Association: target gene-microRNA associations predicted using conserved miRNA seed sequences
Measurement: association by computational motif search

Genes (531):
INPP5E SNURF LIN9 PLCB1 STRN3 JCHAIN UBR1 UNC80 EGFR SNRPN CABP7 MZT1 LIPI MAGI1 ITPR1 CRISPLD1 RERG ARL4C FBXL3 CASKIN2 PLEKHA8 SCN9A MFAP5 SLC71A2 ARHGAP32
CSRNP3 PBX1 VCL CSMD3 ING2 MTSS1 PCDH19 HAGH PHACTR2 CNOT11 ACSL6 RTN1 AMER2 SLC7A14 CAMK2D PCM1 UBIAD1 BNC2 ZIC2 WTAP KLHL32 MAPK1IP1L FLACC1 TNFSF15 ZBTB34
MRTFB TPMT PPP4R4 PPP1R2 ZNF175 IQCH TEK RSBN1 SSX5 TNRC6B EREG TACC2 DENND1B UBE2K FOXP1 NEK7 TMEM168 SLC10A7 FERMT2 USP15 GABRA4 MTX3 BEND4 RBFOX2 RNF103
AGPS ARFGEF3 SMC6 VSTM2B RRAGA F13A1 UNC13C CDC42BPA COMMD8 ABCD2 ADAT2 KPNA3 CCIN STXBP1 SAP18 JAZF1 RANBP9 PHLDA1 UBQLN2 CHMP3 GPR137C CRTC3 SATB2 SERINC3 NRIP1
AFF3 ADCY9 CACNG2 RNF103-CHMP3 PBOV1 PHOSPHO2-KLHL23 KLHL23 SAMD4A HOPX CNOT1 ADGRL3 SMG1 PPP1CC SLC26A7 PERP MRPS25 DUSP14 HEXIM1 FAM133B BCL11A SP8 PID1 BSDC1 ITGB8 ZNF583
TCF7 MBD1 SEMA3A KCNJ12 ACTR6 COPS2 NACC2 MGAT4B UBR7 ZNF655 CLLU1 DKK2 VPS35 TRAK1 SNTB1 ZNF384 ACSL3 AHCYL2 NTN1 SEC24C LETMD1 APPL2 ZC3H12B MAP3K13 GAS1
KIFAP3 BNIP2 ZNF654 SLC24A2 USF2 NMT1 ERMP1 TPM3 ZBTB35 SORCS3 TMEM33 IGF1R TWIST1 KDM2B VAPB DLK1 MTDH ATMIN MAK VEZF1 RPL27A CLTC ZNF81 TULP4 SGCE
HOXA10 CADM2 USF3 SCRN1 FGD4 NEFM ANKRD44 SLC5A3 NAA25 ACVR1 ATL2 OLFM1 IGFBP5 STK38 NECAB1 NR2F2 ABHD13 HTR5A PTPRE TANC2 COL4A4 KCNQ5 TPP2 FAM76B KHDC4
TLE4 BACH2 SNX13 HDAC4 COXFA4 SNX6 KRT75 MTUS2 KLHL18 SH3GLB1 MANEA ZBTB11 RTN4 PCMTD2 ZNF572 MYOCD DGKB CALD1 RAB2A ERP44 RBM12 PRUNE1 CCDC186 TCF12 PRKCI
TTYH2 SP1 PIP4K2B MACF1 PGRMC1 NIBAN1 HIPK1 GRAMD2B AFF2 FOXJ3 CAMK4 KLF15 DCDC1 HECW2 OLA1 LDLRAD3 DNM1L FYN ANKRD13C HIPK2 EEF1A1 C8orf34 ATXN7L1 NAP1L4 USP37
DCAF16 FAM168B SDC2 SCAF11 C4orf46 ZFP90 UBE2W ANO3 SP3 CTNNA2 RGS7BP UBE2D2 CTNND2 ARHGEF7 UCHL5 NARS1 CPEB4 AHR C3orf38 TBC1D15 HOOK3 CALM1 PRIMA1 FMNL2 RIC8B
QSER1 MLLT3 GPR158 HNRNPA3 MAPKAP1 KCTD18 NEDD4 LMTK2 KCND2 SOX1 RASSF8 HSPA12A ANK3 CNTN4 IRS2 PDE10A PRKAA1 NCALD RBM33 SOX11 CCNY CDK8 LGI1 HOXC4 GABRA6
SH3BGRL2 BMP3 HPCAL1 MFAP3L ENTPD1 SPOCK2 FAM117B FOXP2 MAP3K21 ATP11A MORF4L2 CRACDL HNRNPA2B1 SYT4 HERPUD2 ABI1 FBXW7 HLF SYT11 RORA SEPTIN11 TMEM170B RALGPS1 AZI2 FHIP2A
TRIM67 XYLT1 GPCPD1 PLEKHB2 PAQR9 PAG1 TFAM GEMIN8 ATP2A2 RAVER2 PCGF6 RORB ROBO2 GRIN2A CNBP GPR137B MORF4L1 KIF3B AFF4 UNC13A EIF4E GABRB3 SENP5 KCNA1 TCF4
UXS1 ZNF148 CPEB2 PAPOLG DDX5 UBN1 FGF9 FLT1 YY1 RIMS3 TSC22D3 SMARCA5 SREK1 GDE1 ZMYND11 CALML4 SCN7A ETV5 TP53INP1 UBE2F CEP44 MED14 ZNF652 PDE7B ZBTB18
RNF2 PTPRD SKA1 RLIM CCDC85C CDK17 SEC62 LRP1B BASP1 CS PAPPA CNTNAP2 RMDN2 KANSL1 RNF180 ARHGAP29 IGF1 CSNK1D SDC3 MEIS1 OLIG3 HNRNPC SP7 GXYLT1 ZKSCAN2
RAB1A FZD7 DPYSL3 REPS2 MAP4K4 SPIRE1 RAB11A ZFP1 MARCHF1 SNRK NR1D2 CDC50A TENM3 DDX3X RRAGD KCTD19 RAP1B B4GALT6 JPH3 FMR1 UBE2H LRP8 AXL KCNQ3 LRATD1
DPYSL5 GALNT7 BAZ2A NSD2 GPM6A MYCL MGAT4A ZRANB1 CSNK1G1 MIER1 TMEM236 GOLM2 ST8SIA4 NAV1 C2CD2 SYNRG HECTD4 ZNF704 TXLNG CASK PDE4D PNMA2 GRM7 DCP2 IPO5
ELAVL2 SAMD12 DCX SETD6 DLG3 E2F3 TM9SF3 TFDP2 FAAP20 ENAH SLC7A11 RAB3B PPP3CA ASH1L GPR12 SEZ6L NICN1 PTPN1 TSHZ2 PGRMC2 NRXN3 RAB6B TRAK2 DCLK1 PRKCA
EIF5A2 PPP1CB ZC3H7B ZNHIT6 UBE2QL1 WNT5A RELT C11orf87 PKIA MBTD1 CREB1 IKZF2 NFIA GDNF PHIP ADAMTS3 MARCHF5 SEPTIN3 NUFIP2 CASC3 GABRB2 TBC1D30 ZNF445 POC1B-GALNT4 GALNT4
LMLN PREPL LDLRAD4 PPARGC1B GPAM MYT1L MAP3K2 TMEM215 SYNCRIP SAP30L TLL2 ATP8A1 BTBD7 KCTD12 KCMF1 SPPL3 WASF2 FOXN3 C1orf21 LPGAT1 PURB TGFBR1 SOS1 PDK3 NEGR1
ATRNL1 NFIX FGF5 IGF2BP1 ZMAT3 BCLAF3
